GO term: N4-acetylcytidine amidohydrolase activity
Species: Escherichia coli K-12
Database: Gene Ontology annotations
Description: Catalysis of the reaction N4-acetylcytidine +H2O = cytidine + acetate.
Identifier: GO:0106251
Parent terms: is a hydrolase activity, acting on carbon-nitrogen (but not peptide) bonds, in linear amides
Aspect: molecular function
Evidence codes: IDA direct assay; IEA electronic annotation

Genes annotated directly (1):
- yqfB (N(4)-acetylcytidine amidohydrolase): enables, IDA PMID:31964920; IEA
